# Atg12 activating enzyme activity

Organism: Sus scrofa
Source: Gene Ontology annotations
Aspect: molecular function
Evidence codes: IBA biological aspect of ancestor

Catalysis of the activation of the small ubiquitin-related modifier APG12, through the formation of an ATP-dependent high-energy thiolester bond.

Genes annotated directly (1):
- ATG7 (autophagy related 7): enables, IBA

Identifier: GO:0019778
Parent terms: is a ubiquitin-like modifier activating enzyme activity
